Organism: Caenorhabditis elegans
Source: Alliance of Genome Resources disease annotations
Evidence codes: IEA electronic annotation

Associated genes (1):
- elt-1 (GATA-type domain-containing protein;Transcription factor elt-1): implicated via orthology, IEA based on GATA1 (Hsa)

Disease: X-linked dyserythropoietic anemia
An anemia characterized by early-onset anemia and bone marrow erythroid hypoplasia with variable neutropenia that has material basis in hemizygous splice-site mutation in the GATA1 gene on chromosome Xp11.23. This mutaion impairs expression of the long isoform of GATA1 but expression of a short form is seen.
Identifier: DOID:0112156
Synonyms: XLANP; X-linked anemia with/without neutropenia and/or platelet abnormalities; X-linked anemia with or without neutropenia and/or platelet abnormalities; X-linked dyserythropoietic anemia with abnormal platelets and neutropenia
Parent terms: is a X-linked recessive disease; is a neutropenia; is a blood platelet disease; is a anemia
